# glycogen storage disease

Organism: Homo sapiens
Source: DISEASES (Jensen lab), knowledge channel; confidence from 1 to 5

A glycogen metabolism disorder that has material basis in enzymes deficiencies necessary in the processing of glycogen synthesis or breakdown within muscles, liver, and other cell types.

Genes annotated directly: confidence 5, MedlinePlus | confidence 4, UniProtKB-KW (8):
AGL, G6PC1, GAA, GBE1, PFKM, PYGL, PYGM, SLC37A4

Genes annotated directly: confidence 4, UniProtKB-KW (14):
- ALDOA (aldolase, fructose-bisphosphate A)
- ENO3 (enolase 3)
- EPM2A (EPM2A glucan phosphatase, laforin)
- GYG1 (glycogenin 1)
- GYS2 (glycogen synthase 2)
- LAMP2 (lysosome associated membrane protein 2)
- LDHA (lactate dehydrogenase A)
- PGAM2 (phosphoglycerate mutase 2)
- PGM1 (phosphoglucomutase 1)
- PHKA1 (phosphorylase kinase regulatory subunit alpha 1)
- PHKA2 (phosphorylase kinase regulatory subunit alpha 2)
- PHKB (phosphorylase kinase regulatory subunit beta)
- PHKG2 (phosphorylase kinase catalytic subunit gamma 2)
- PRKAG2 (protein kinase AMP-activated non-catalytic subunit gamma 2)

Identifier: DOID:2747
Synonyms: glycogenoses; glycogenosis; glycogen storage diseases
Parent terms: is a glycogen metabolism disorder
Child terms with annotated genes: Danon disease (1); glycogen storage disease I (2); glycogen storage disease VII (1); glycogen storage disease V (1); glycogen storage disease III (1); glycogen storage disease IV (1); glycogen storage disease II (1); glycogen storage disease VI (1)
